# CDC5L (cell division cycle 5 like)

Organism: Homo sapiens
Source: ChEA3, ARCHS4 co-expression library
Content: the 300 genes whose expression follows the factor's most closely across public RNA-seq samples

Co-expressed genes (300):
HES7, CTC1, FCGR2A, DPP9, SCAND3, NDUFS7, TMEM107, BLTP3A, ZNF638, BRAT1, ZNF75A, WDR74, NOP56, HINT3, TAF1D, RABGGTB, CSKMT, GNL3, UBAP2, EIF4A2, S1PR3, CCAR1, SIAE, ADCY9, RBMX,
CCNL1, ARGFXP1, MAPK9, H4C2, SETP5, DACT3, PAQR5, KCNMB4, KLLN, RAB12, FSD2, ATP5MC3, SEMG1, GNPTAB, NOP58, SEMG2, H4C16, RPL23A, RPSAP48, RPL7L1, DKC1, KCNJ2, PLEKHA3, MYO10, WDR31,
DDX39B, POLR3A, UST, H2AC8, RNF150, RANBP1, H4C15, RNY4P13, RPL21, WBP1, H2AC12, SLITRK5, H3C6, H2AC19, MAGED4, H2BC15, BROX, EMX2, ZNF354B, RPL17, GPR85, EIF4A1, HMGN1P14, H2BC26, MAP1LC3B,
H2BC7, PTCH2, H2BC5, H4C1, SENP2, H3C15, H3C14, LRRC37A, DBP, PFAS, H2BC6, DNM1P47, H2AC4, SACK1A, H3C1, ZNF414, PHIP, H4C5, H2BC12L, UBAP2L, SLC38A6, BPNT1, CADM1, H2BC8, SCUBE1,
TLE5, H2BC4, VDAC1P8, MTHFD2P1, PHB2, H3C2, OSBPL10, H2AC17, NUCB1, DDB1, ZFR2, RPS6KA6, PGBD4, ZSWIM1, H4C8, CNNM2, GDPGP1, NUP155, DPPA4, GPATCH2, DCUN1D3, HOXB13, HS3ST1, DAW1, H3C12,
H2BC18, KCNJ3, BCDIN3D, MIGA1, COX7C, SPPL2B, RPS3AP46, HMMR, ATP6V0C, H2BC3, PLEKHJ1, NOC3L, PMS2P2, SULT1A1, TRIM13, ABCB5, B9D2, MINK1, DNASE1, EXO1, WBP2, SBNO1, PDGFA, TTLL5, CDKL1,
IRF2BPL, ATAD5, CLSPN, DNAJB5P1, NCAPG, TMC5, ITM2B, MCM10, KLHL15, CYBA, DEPDC1, ZNF302, RIF1, RPL3, MGA, RPGRIP1, H4C9, FKRP, SMC2, ZYX, WNT3, SPDL1, TMEM259, H2BC11, GGA1,
PANK3, CAPZB, CHML, GNAI2, HLA-A, H2AC11, GPR35, SYAP1, LNP1, SMC4, UBA2, RAB11B, TNPO1, GMFB, NEDD4L, MARVELD2, BTN3A2, CDC25A, CDC6, H3C8, DPP7, RAD51AP1, PLAG1, TEX101, UBTFL9,
GNB2, SNHG33, LMF2, SHF, SUN2, H2BC21, LENG8, TNFRSF14, ZNF66, GINS1, EFHD2, ANXA11, H2AC21, HLA-E, ABHD17A, FMR1, CDCA2, RSRC1, ADGRF3, IL6STP1, HELLS, DDX21, DHFR, ZNF688, FANCI,
SHOX, MCM8, POLA1, ATAD2, DLGAP5, NKX3-1, H3C13, CHEK1, PRMT3, NAPA, ZMIZ2, CPEB1, RPL4, TMPO, WDR36, DIAPH3, DNMT3A, KIF20B, ARHGEF1, DTL, PARD6B, MRPL42, RBM15, ZNF578, SDF4,
RRP15, ATP5MK, KIF11, RCC1, BRCA2, H2AC25, RPL23, RPL32, KIF23, ALYREF, NAA15, TICRR, RO60, U2SURP, PRKDC, TSPO, CD81, SKP2, TFAM, RAB1B, SUPT16H, DR1, SLC25A48, MAP7D1, ZNF546,
KPNB1, ERCC4, PPP1R12C, WDHD1, NHLRC2, RBM14-RBM4, TCIRG1, DNA2, ERCC6, TSC22D4, RAB7A, H2BC17, OAZ3, ESCO2, RAB5C, RAD54L2, MT-CO1, TTK, POU2F1, ACADVL, ZNF652, ZNF121, ARHGAP11A, LPAR4, SHISA5
